RPS6 (Homo sapiens): relations recorded in curated interaction databases (part 2 of 2)

RPS6 interacts with RCHY1 (BioGRID) [PMID 34091597]; RCL1 (IntAct/BioGRID) [PMID 29568061]; RECQL4 (BioGRID) [PMID 29229926]; REPIN1 (IntAct/BioGRID) [PMID 29568061]; REST (BioGRID) [PMID 27976729]; REXO4 (IntAct/BioGRID) [PMID 29568061, 33961781, 34079125]; RFC1 (IntAct/BioGRID) [PMID 29568061, 34079125]; RFC3 (IntAct/BioGRID) [PMID 29568061]; RFC4 (IntAct/BioGRID) [PMID 29568061]; RHOB (BioGRID) [PMID 34079125]; RICTOR (IntAct/BioGRID) [PMID 21045808]; RIGI (BioGRID) [PMID 32513696]; RIN3 (BioGRID) [PMID 32552912]; RIOK1 (BioGRID) [PMID 21081503]; RIOK2 (BioGRID) [PMID 33961781]; RIOK3 (BioGRID) [PMID 35271311]; RIOX1 (IntAct/BioGRID) [PMID 29568061]; RIOX2 (BioGRID) [PMID 33961781, 34079125]; RMND5A (BioGRID) [PMID 29911972]; RNF113A (BioGRID) [PMID 35819319]; RNF4 (BioGRID) [PMID 29180619]; RPF1 (IntAct/BioGRID) [PMID 28514442]; RPF2 (IntAct/BioGRID) [PMID 29568061]; RPL10 (IntAct/BioGRID) [PMID 26344197, 26496610]; RPL10A (IntAct/BioGRID) [PMID 22939629, 25901680, 26344197, 29143818, 29568061].
RPS6 interacts with RPL10L (IntAct/BioGRID) [PMID 22939629, 25901680, 29143818]; RPL11 (IntAct/BioGRID) [PMID 22939629, 25901680, 26344197, 29143818, 29568061, 33961781 and 1 more]; RPL12 (IntAct/BioGRID) [PMID 22939629, 26344197, 29568061]; RPL13 (IntAct/BioGRID) [PMID 22939629, 25901680, 26344197, 29143818, 29568061]; RPL13A (IntAct/BioGRID) [PMID 25901680, 26344197, 29143818, 29568061, 33961781]; RPL14 (IntAct/BioGRID) [PMID 22939629, 25901680, 26344197, 29143818, 29568061, 33961781]; RPL15 (IntAct/BioGRID) [PMID 22939629, 25901680, 26344197, 29143818, 33961781]; RPL17 (IntAct/BioGRID) [PMID 22939629, 25901680, 26344197, 29143818, 29568061, 33961781]; RPL18 (IntAct/BioGRID) [PMID 22939629, 25901680, 26344197, 29143818, 29568061]; RPL18A (IntAct/BioGRID) [PMID 22939629, 25901680, 26344197, 29143818, 29568061]; RPL19 (IntAct/BioGRID) [PMID 22939629, 25901680, 26344197, 29143818, 29568061, 33961781 and 1 more]; RPL21 (IntAct/BioGRID) [PMID 22939629, 25901680, 26344197, 29143818]; RPL22 (IntAct/BioGRID) [PMID 22939629, 25901680, 26344197, 29143818]; RPL23 (IntAct/BioGRID) [PMID 19410547, 22939629, 25901680, 26344197, 29143818]; RPL23A (IntAct/BioGRID) [PMID 22939629, 25901680, 26344197, 29143818, 33961781]; RPL24 (IntAct/BioGRID) [PMID 22939629, 25901680, 26344197, 29143818]; RPL26 (IntAct/BioGRID) [PMID 25901680, 26344197, 29143818, 29568061, 33961781]; RPL26L1 (IntAct/BioGRID) [PMID 26344197, 29568061, 33961781]; RPL27 (IntAct/BioGRID) [PMID 25901680, 26344197, 29143818]; RPL27A (IntAct/BioGRID) [PMID 22939629, 25901680, 26344197, 29143818]; RPL28 (IntAct/BioGRID) [PMID 25901680, 26344197, 29143818, 29568061]; RPL29 (IntAct/BioGRID) [PMID 22939629, 25901680, 29143818, 29568061]; RPL3 (IntAct/BioGRID) [PMID 22939629, 25901680, 26344197, 29143818, 29568061, 33961781]; RPL30 (IntAct/BioGRID) [PMID 22939629, 25901680, 26344197, 29143818, 29568061]; RPL31 (IntAct/BioGRID) [PMID 22939629, 25901680, 26344197, 29143818, 29568061, 33961781].
RPS6 interacts with RPL32 (IntAct/BioGRID) [PMID 22939629, 25901680, 26344197, 29143818, 29568061]; RPL34 (IntAct/BioGRID) [PMID 25901680, 26344197, 29143818]; RPL35 (IntAct/BioGRID) [PMID 25901680, 26344197, 29143818, 33961781]; RPL35A (IntAct/BioGRID) [PMID 25901680, 26344197, 29143818, 29568061]; RPL36 (IntAct/BioGRID) [PMID 22939629, 25901680, 26344197, 29143818, 29568061, 33961781]; RPL36A (IntAct/BioGRID) [PMID 25901680, 29143818, 29568061]; RPL36AL (BioGRID) [PMID 33961781]; RPL37 (IntAct) [PMID 25901680, 29143818]; RPL37A (IntAct/BioGRID) [PMID 22939629, 25901680, 26344197, 29143818, 29568061, 33961781]; RPL38 (IntAct/BioGRID) [PMID 22939629, 25901680, 26344197, 29143818]; RPL39 (IntAct/BioGRID) [PMID 25901680, 29143818, 29568061]; RPL3L (BioGRID) [PMID 26344197]; RPL4 (IntAct/DIP/BioGRID) [PMID 22939629, 25866880, 25901680, 26344197, 27022092, 29143818 and 3 more]; RPL41 (IntAct) [PMID 25901680, 29143818]; RPL5 (IntAct/BioGRID/HPRD) [PMID 16263121, 20434207, 22939629, 25901680, 26344197, 29143818 and 2 more]; RPL6 (IntAct/BioGRID) [PMID 22939629, 25901680, 26344197, 29143818, 29568061]; RPL7 (IntAct/BioGRID/HPRD) [PMID 16263121, 22939629, 25901680, 26344197, 29143818, 29568061]; RPL7A (IntAct/BioGRID) [PMID 22939629, 25901680, 26344197, 27022092, 29143818, 29568061 and 1 more]; RPL7L1 (IntAct/BioGRID) [PMID 29568061, 33961781]; RPL8 (IntAct/BioGRID) [PMID 22939629, 25901680, 26344197, 29143818, 29568061, 33961781]; RPL9 (IntAct/BioGRID) [PMID 22939629, 25901680, 26344197, 29143818]; RPL9P7 (IntAct/BioGRID) [PMID 22939629, 25901680, 26344197, 29143818]; RPL9P8 (IntAct/BioGRID) [PMID 22939629, 25901680, 26344197, 29143818]; RPLP0 (IntAct/BioGRID/HPRD) [PMID 16263121, 22939629, 26344197, 27022092, 29568061, 33961781]; RPLP0P6 (BioGRID) [PMID 22939629].
RPS6 interacts with RPLP1 (IntAct/BioGRID) [PMID 22939629, 26344197, 29568061, 33961781]; RPLP2 (IntAct/BioGRID) [PMID 22939629, 26344197, 29568061, 33961781]; RPP30 (IntAct/BioGRID) [PMID 29568061]; RPP38 (BioGRID) [PMID 34079125]; RPS10 (IntAct/BioGRID) [PMID 22863883, 25901680, 26344197, 29143818, 33961781, 35831314]; RPS11 (IntAct/BioGRID) [PMID 22939629, 25901680, 26344197, 29143818, 35271311]; RPS12 (IntAct/BioGRID) [PMID 22863883, 22939629, 26344197, 29143818, 29568061, 35831314]; RPS13 (IntAct/BioGRID) [PMID 22863883, 22939629, 25901680, 26344197, 29143818, 29568061 and 1 more]; RPS14 (IntAct/BioGRID) [PMID 22863883, 22939629, 25901680, 26344197, 29143818, 29568061 and 1 more]; RPS15 (IntAct/BioGRID) [PMID 22939629, 25901680, 26344197, 29143818, 33961781, 35831314]; RPS15A (IntAct/BioGRID) [PMID 22863883, 22939629, 25901680, 26344197, 29143818, 35831314]; RPS16 (IntAct/BioGRID) [PMID 22863883, 22939629, 25901680, 26344197, 29143818, 33961781 and 1 more]; RPS17 (IntAct/BioGRID) [PMID 22939629, 25901680, 29143818, 29568061, 35831314]; RPS18 (IntAct/BioGRID) [PMID 22863883, 25901680, 26344197, 29143818]; RPS19 (IntAct/BioGRID) [PMID 22863883, 22939629, 25901680, 26344197, 29143818, 33961781 and 1 more]; RPS2 (IntAct/BioGRID) [PMID 22863883, 22939629, 25901680, 26344197, 29143818, 33961781 and 1 more]; RPS20 (IntAct/DIP/BioGRID) [PMID 22863883, 22939629, 25866880, 25901680, 26344197, 29143818 and 1 more]; RPS21 (IntAct/BioGRID) [PMID 22939629, 25901680, 29143818, 35831314]; RPS23 (IntAct/BioGRID) [PMID 22863883, 22939629, 25901680, 26344197, 27022092, 29143818 and 2 more]; RPS24 (IntAct/BioGRID) [PMID 22863883, 22939629, 25901680, 29143818, 29568061, 33961781]; RPS25 (IntAct/BioGRID) [PMID 22863883, 22939629, 25901680, 26344197, 29143818, 35831314]; RPS26 (IntAct/BioGRID) [PMID 22863883, 22939629, 25901680, 26344197, 29143818]; RPS26P11 (BioGRID) [PMID 33961781]; RPS27 (IntAct/BioGRID) [PMID 22863883, 25901680, 26344197, 29143818, 35831314]; RPS27A (IntAct/BioGRID) [PMID 22939629, 25901680, 29143818].
RPS6 interacts with RPS27L (BioGRID) [PMID 22939629]; RPS28 (IntAct/BioGRID) [PMID 22863883, 22939629, 25901680, 29143818]; RPS29 (IntAct/BioGRID) [PMID 22863883, 25901680, 29143818]; RPS3 (IntAct/BioGRID) [PMID 22863883, 22939629, 25901680, 26344197, 27184079, 29143818 and 2 more]; RPS3A (IntAct/BioGRID/HPRD) [PMID 16263121, 22863883, 22939629, 25901680, 26344197, 29143818 and 3 more]; RPS4X (IntAct/BioGRID/HPRD) [PMID 6188845, 16263121, 22863883, 22939629, 25901680, 26344197 and 3 more]; RPS4Y2 (BioGRID) [PMID 33961781]; RPS5 (IntAct/BioGRID) [PMID 22863883, 22939629, 25901680, 26344197, 29143818, 33961781 and 1 more]; RPS6KA1 (IntAct) [PMID 21423205]; RPS6KA2 (IntAct) [PMID 16810323]; RPS6KB1 (BIND/IntAct/BioGRID) [PMID 11438723, 12586835, 12668683, 12867426, 17693255, 21460630]; RPS6KB2 (IntAct/BioGRID) [PMID 16810323, 25324306, 30320934]; RPS7 (IntAct/BioGRID) [PMID 22863883, 22939629, 25901680, 26344197, 29143818, 35831314]; RPS8 (IntAct/BioGRID) [PMID 22863883, 22939629, 25901680, 26344197, 29143818, 29568061 and 1 more]; RPS9 (IntAct/BioGRID) [PMID 22863883, 22939629, 25901680, 26344197, 29143818, 29568061 and 2 more]; RPSA (IntAct/BioGRID/HPRD) [PMID 16263121, 22939629, 25901680, 26344197, 29143818, 33961781 and 1 more]; RPSA2 (BioGRID) [PMID 33961781]; RPTOR (IntAct/BioGRID) [PMID 21045808]; RRBP1 (IntAct/BioGRID) [PMID 29568061]; RRP1 (IntAct/BioGRID) [PMID 29568061, 34079125]; RRP12 (IntAct/BioGRID) [PMID 29568061, 33961781, 34079125]; RRP15 (IntAct/BioGRID) [PMID 29568061, 34079125]; RRP1B (IntAct/BioGRID) [PMID 20926688, 29568061, 33961781, 34079125]; RRP8 (IntAct/BioGRID) [PMID 29568061, 33961781, 34079125]; RRS1 (IntAct/BioGRID) [PMID 22939629, 29568061, 33961781, 34079125].
RPS6 interacts with RSBN1 (IntAct/BioGRID) [PMID 29568061, 33961781]; RSBN1L (BioGRID) [PMID 33961781]; RSF1 (BioGRID) [PMID 34079125]; RSL1D1 (IntAct/BioGRID) [PMID 29568061, 33961781, 34079125]; RSL24D1 (IntAct/BioGRID) [PMID 29568061]; RTF1 (BioGRID) [PMID 34079125]; SAFB2 (IntAct/BioGRID) [PMID 29568061, 33961781]; SAR1A (BioGRID) [PMID 35844135]; SAR1B (BioGRID) [PMID 35844135]; SARNP (BioGRID) [PMID 34079125]; SDAD1 (IntAct/BioGRID) [PMID 29568061, 33961781, 34079125]; SDHA (IntAct/BioGRID) [PMID 29568061]; SEC61B (BioGRID) [PMID 35271311]; SERBP1 (BioGRID) [PMID 22863883]; SERF2 (HPRD) [PMID 16263121]; SERPINA5 (IntAct) [PMID 24388360]; SET (BioGRID) [PMID 34079125]; SFN (BioGRID) [PMID 17361185]; SHARPIN (BioGRID) [PMID 28775156]; SIRT7 (BioGRID) [PMID 22586326]; SLC25A1 (IntAct/BioGRID) [PMID 29568061]; SLC25A5 (BioGRID) [PMID 22939629]; SLC39A7 (IntAct/BioGRID) [PMID 29568061]; SLTM (BioGRID) [PMID 33961781]; SLX9 (BioGRID) [PMID 34079125].
RPS6 interacts with SMNDC1 (BioGRID) [PMID 34079125]; SMURF1 (BioGRID) [PMID 23184937]; SNAI1 (BioGRID) [PMID 29331416]; SND1 (BioGRID) [PMID 22863883]; SNIP1 (BioGRID) [PMID 30404004]; SNRNP70 (BioGRID) [PMID 29802200]; SNU13 (BioGRID) [PMID 22939629]; SOX2 (BioGRID) [PMID 21280222]; SPATS2 (BioGRID) [PMID 33961781]; SPATS2L (BioGRID) [PMID 33961781]; SPRTN (BioGRID) [PMID 33567341]; SPTAN1 (HPRD) [PMID 16263121]; SPTY2D1 (BioGRID) [PMID 34079125]; SREK1 (BioGRID) [PMID 33961781]; SRFBP1 (BioGRID) [PMID 34079125]; SRP19 (BioGRID) [PMID 35271311]; SRP68 (IntAct/BioGRID) [PMID 29568061, 35271311]; SRP72 (IntAct/BioGRID) [PMID 29568061, 35271311]; SRP9 (BioGRID) [PMID 35271311]; SRPK1 (BioGRID) [PMID 33961781]; SRPK2 (BioGRID) [PMID 33961781, 34079125]; SRSF12 (BioGRID) [PMID 33961781]; SRSF5 (BioGRID) [PMID 33961781]; SRSF6 (BioGRID) [PMID 33961781]; SSB (IntAct/BioGRID) [PMID 29568061].
RPS6 interacts with STAM2 (IntAct) [PMID 31585087]; STAU1 (IntAct/BioGRID/HPRD) [PMID 15121898, 15303970, 23125841, 24906885, 29568061, 33961781 and 1 more]; STAU2 (BioGRID) [PMID 33961781]; STEEP1 (BioGRID) [PMID 34079125]; STRBP (BioGRID) [PMID 33961781, 34079125]; SUB1 (BioGRID) [PMID 34079125]; SUGT1 (IntAct) [PMID 25036637]; SUPT16H (BioGRID) [PMID 34079125]; SURF6 (IntAct/BioGRID) [PMID 29568061, 33961781, 34079125]; SYNCRIP (BioGRID) [PMID 35831314]; TAF1 (BIND) [PMID 12808131]; TAF1C (BioGRID) [PMID 33961781]; TARDBP (BioGRID) [PMID 20020773]; TBL3 (IntAct/BioGRID) [PMID 29568061, 34079125]; TCP1 (HPRD) [PMID 16263121]; TDRD3 (BioGRID) [PMID 18632687]; TENT4B (BioGRID) [PMID 33961781, 34079125]; TERF2 (BioGRID) [PMID 20811636]; TEX10 (IntAct/BioGRID) [PMID 29568061, 33961781, 34079125]; TGFB1 (BioGRID) [PMID 27684187]; TIPARP (BioGRID) [PMID 35439318]; TNF (BioGRID) [PMID 27545878]; TOP1 (BioGRID) [PMID 34079125]; TOP2A (BioGRID) [PMID 34079125]; TOP2B (BioGRID) [PMID 34079125].
RPS6 interacts with TP53 (BioGRID) [PMID 23443559]; TP53BP2 (BioGRID) [PMID 33961781]; TPM3 (HPRD) [PMID 16263121]; TPX2 (BioGRID) [PMID 34079125]; TRIM11 (BioGRID) [PMID 34767673]; TRIM23 (BioGRID) [PMID 35844135]; TRIM25 (BioGRID) [PMID 29117863]; TRIM26 (BioGRID) [PMID 33869196]; TRIM28 (BioGRID) [PMID 32068487]; TRIM31 (BioGRID) [PMID 34650049]; TRIM63 (IntAct) [PMID 31391242]; TRIM67 (BioGRID) [PMID 36215168]; TRIP4 (BioGRID) [PMID 27684187]; TRMT1L (IntAct/BioGRID) [PMID 29568061]; TSC22D1 (IntAct) [PMID 34681573]; TSR1 (IntAct/BioGRID) [PMID 22863883, 29568061, 33961781, 34079125, 35271311]; TTF1 (BioGRID) [PMID 33961781]; TUBA8 (BioGRID) [PMID 33961781]; TUBG1 (BioGRID) [PMID 23443559]; TUBGCP3 (BioGRID) [PMID 23443559]; TUFM (BioGRID) [PMID 22939629]; TXNL1 (BioGRID) [PMID 34079125]; UBA1 (HPRD) [PMID 16263121]; UBA52 (IntAct) [PMID 25901680, 29143818]; UBAP2L (BioGRID) [PMID 31114027].
RPS6 interacts with UBE2O (BioGRID) [PMID 36273042]; UBL4A (BioGRID) [PMID 23246001]; UBTF (BioGRID) [PMID 34079125]; UCHL1 (IntAct/BioGRID) [PMID 29568061]; UFL1 (BioGRID) [PMID 32807901]; UIMC1 (BioGRID) [PMID 23264621]; UPF1 (IntAct/BioGRID) [PMID 19417104, 33961781]; UPF2 (BioGRID) [PMID 15231747]; UPF3B (BioGRID) [PMID 34079125]; URB1 (IntAct/BioGRID) [PMID 29568061, 34079125]; URB2 (BioGRID) [PMID 34079125]; USP10 (BioGRID) [PMID 27022092]; USP36 (IntAct/BioGRID) [PMID 29568061, 34079125]; USP53 (BioGRID) [PMID 35654790]; USP7 (BioGRID) [PMID 36243803]; USP9Y (IntAct/BioGRID) [PMID 30021884]; UTP14A (BioGRID) [PMID 34079125]; UTP18 (BioGRID) [PMID 34079125]; UTP20 (IntAct/BioGRID) [PMID 29568061, 34079125]; UTP23 (IntAct/BioGRID) [PMID 29568061]; UTP25 (IntAct/BioGRID) [PMID 29568061, 34079125]; UTP3 (IntAct/BioGRID) [PMID 29568061, 33961781, 34079125]; VASN (BioGRID) [PMID 22939629]; VCAM1 (IntAct/BioGRID) [PMID 19738201, 22623428]; VCP (BioGRID) [PMID 23443559].
RPS6 interacts with VHL (BioGRID) [PMID 23612971]; VIM (IntAct/BioGRID) [PMID 30021884]; VIRMA (BioGRID) [PMID 29507755]; VPS33B (BioGRID) [PMID 29778605]; VRK1 (BioGRID) [PMID 28927264]; WDR12 (IntAct/BioGRID) [PMID 29568061]; WDR18 (IntAct/BioGRID) [PMID 29568061]; WDR26 (BioGRID) [PMID 22863883]; WDR3 (IntAct/BioGRID) [PMID 29568061, 34079125]; WDR36 (IntAct/BioGRID) [PMID 29568061, 34079125]; WDR43 (IntAct/BioGRID) [PMID 29568061, 34079125]; WDR46 (BioGRID) [PMID 33961781]; WDR70 (BioGRID) [PMID 34079125]; WIZ (BioGRID) [PMID 34079125]; WWP2 (BioGRID) [PMID 31048545]; XPC (IntAct) [PMID 34591642]; XPO1 (BioGRID/HPRD) [PMID 16263121, 26673895]; XRCC1 (BioGRID) [PMID 34079125]; XRCC6 (BioGRID) [PMID 34079125]; XRN1 (BioGRID) [PMID 33961781]; YAP1 (BioGRID) [PMID 25796446]; YBX1 (BioGRID) [PMID 33961781, 35831314]; YBX2 (BioGRID) [PMID 33961781]; YBX3 (BioGRID) [PMID 33961781]; YTHDC2 (BioGRID) [PMID 33961781].
RPS6 interacts with ZBTB11 (BioGRID) [PMID 33961781]; ZBTB24 (BioGRID) [PMID 33961781]; ZC3H18 (BioGRID) [PMID 29298432]; ZC3H3 (BioGRID) [PMID 33961781]; ZC3HAV1 (IntAct/BioGRID) [PMID 28514442, 29568061, 33961781]; ZCCHC3 (BioGRID) [PMID 33961781]; ZCCHC4 (IntAct/BioGRID) [PMID 30021884]; ZCCHC9 (BioGRID) [PMID 33961781]; ZCRB1 (BioGRID) [PMID 33961781]; ZEB1 (BioGRID) [PMID 34462429]; ZFP91 (BioGRID) [PMID 33961781]; ZFR (BioGRID) [PMID 33961781, 34079125]; ZKSCAN4 (BioGRID) [PMID 34079125]; ZKSCAN8 (IntAct/BioGRID) [PMID 29568061, 33961781]; ZMAT2 (BioGRID) [PMID 34079125]; ZMYND19 (BioGRID) [PMID 16039987]; ZNF106 (BioGRID) [PMID 34079125]; ZNF189 (BioGRID) [PMID 33961781]; ZNF22 (BioGRID) [PMID 33961781]; ZNF263 (HPRD) [PMID 16169070]; ZNF286A (IntAct/BioGRID) [PMID 29568061]; ZNF346 (BioGRID) [PMID 33961781]; ZNF48 (BioGRID) [PMID 33961781]; ZNF512 (IntAct/BioGRID) [PMID 29568061, 34079125]; ZNF512B (BioGRID) [PMID 34079125].
RPS6 interacts with ZNF574 (BioGRID) [PMID 33961781]; ZNF598 (BioGRID) [PMID 28685749]; ZNF629 (BioGRID) [PMID 33961781]; ZNF668 (BioGRID) [PMID 33961781]; ZNF689 (BioGRID) [PMID 33961781]; ZNF7 (BioGRID) [PMID 33961781]; ZNF70 (BioGRID) [PMID 33961781]; ZNF746 (BioGRID) [PMID 25315684]; ZNF768 (BioGRID) [PMID 33961781]; ZNF770 (BioGRID) [PMID 33961781]; ZNF771 (BioGRID) [PMID 33961781]; ZRANB1 (BioGRID) [PMID 35944360]; ZSCAN25 (BioGRID) [PMID 33961781].
RPS6 is in a complex with ACTA2 (CORUM) [PMID 12777385]; ACTG2 (CORUM) [PMID 12777385]; BRIX1 (CORUM) [PMID 12777385]; DDX21 (CORUM) [PMID 12777385]; DHX9 (CORUM) [PMID 12777385, 19029303]; EBNA1BP2 (CORUM) [PMID 12777385]; EEF1A1 (CORUM) [PMID 12777385]; EEF2 (CORUM) [PMID 12777385]; ELAVL1 (CORUM) [PMID 19029303]; FAU (IntAct/CORUM) [PMID 14681386, 14681455, 15883184, 25901680, 30075139]; FBL (CORUM) [PMID 12777385]; GNL3 (CORUM) [PMID 12777385]; H1-10 (CORUM) [PMID 12777385]; H1-3 (CORUM) [PMID 12777385]; H2BC14 (CORUM) [PMID 12777385]; HNRNPA1 (CORUM) [PMID 12777385]; HNRNPM (CORUM) [PMID 12777385]; HNRNPU (CORUM) [PMID 12777385, 19029303]; IGF2BP1 (CORUM) [PMID 12777385, 19029303]; ILF2 (CORUM) [PMID 12777385]; ILF3 (CORUM) [PMID 12777385]; LUC7L2 (CORUM) [PMID 12777385]; LYAR (CORUM) [PMID 12777385]; MYBBP1A (CORUM) [PMID 12777385]; NAP1L1 (CORUM) [PMID 12777385].
RPS6 is in a complex with NCL (CORUM) [PMID 12777385]; NOLC1 (CORUM) [PMID 12777385]; NOP56 (CORUM) [PMID 12777385]; NOP58 (CORUM) [PMID 12777385]; NPM1 (CORUM) [PMID 12777385]; PWP1 (CORUM) [PMID 12777385]; RACK1 (IntAct) [PMID 14681455, 25901680, 30075139]; RBM28 (CORUM) [PMID 12777385]; RNA18S5 (IntAct) [PMID 14681455, 25901680, 30075139]; RPL10 (CORUM) [PMID 12777385, 14681386]; RPL10A (CORUM) [PMID 12777385, 14681386]; RPL11 (CORUM) [PMID 12777385, 14681386]; RPL12 (CORUM) [PMID 12777385, 14681386]; RPL13 (CORUM) [PMID 12777385, 14681386]; RPL13A (CORUM) [PMID 12777385, 14681386]; RPL14 (CORUM) [PMID 12777385, 14681386]; RPL15 (CORUM) [PMID 12777385, 14681386]; RPL17 (CORUM) [PMID 12777385, 14681386]; RPL18 (CORUM) [PMID 12777385, 14681386]; RPL18A (CORUM) [PMID 12777385, 14681386]; RPL19 (CORUM) [PMID 12777385, 14681386]; RPL21 (CORUM) [PMID 12777385, 14681386]; RPL22 (CORUM) [PMID 12777385, 14681386]; RPL23 (CORUM) [PMID 12777385, 14681386]; RPL23A (CORUM) [PMID 12777385, 14681386].
RPS6 is in a complex with RPL24 (CORUM) [PMID 12777385, 14681386]; RPL26 (CORUM) [PMID 12777385, 14681386, 19029303]; RPL27 (CORUM) [PMID 12777385, 14681386]; RPL27A (CORUM) [PMID 12777385, 14681386]; RPL28 (CORUM) [PMID 12777385, 14681386]; RPL29 (CORUM) [PMID 12777385, 14681386]; RPL3 (CORUM) [PMID 12777385, 14681386]; RPL30 (CORUM) [PMID 12777385, 14681386]; RPL31 (CORUM) [PMID 12777385, 14681386]; RPL32 (CORUM) [PMID 12777385, 14681386]; RPL34 (CORUM) [PMID 14681386]; RPL35 (CORUM) [PMID 12777385, 14681386]; RPL35A (CORUM) [PMID 12777385, 14681386]; RPL36 (CORUM) [PMID 12777385, 14681386]; RPL36A (CORUM) [PMID 12777385, 14681386]; RPL37 (CORUM) [PMID 14681386]; RPL37A (CORUM) [PMID 12777385, 14681386]; RPL38 (CORUM) [PMID 14681386]; RPL39 (CORUM) [PMID 12777385, 14681386]; RPL4 (CORUM) [PMID 12777385, 14681386]; RPL41 (CORUM) [PMID 14681386]; RPL5 (CORUM) [PMID 12777385, 14681386]; RPL6 (CORUM) [PMID 12777385, 14681386]; RPL7 (CORUM) [PMID 12777385, 14681386]; RPL7A (CORUM) [PMID 12777385, 14681386].
RPS6 is in a complex with RPL8 (CORUM) [PMID 12777385, 14681386]; RPL9 (CORUM) [PMID 12777385, 14681386]; RPL9P7 (CORUM) [PMID 12777385, 14681386]; RPL9P8 (CORUM) [PMID 12777385, 14681386]; RPLP0 (CORUM) [PMID 12777385, 14681386]; RPLP1 (CORUM) [PMID 12777385, 14681386]; RPLP2 (CORUM) [PMID 12777385, 14681386]; RPS10 (IntAct/CORUM) [PMID 14681386, 14681455, 15883184, 25901680, 30075139]; RPS11 (IntAct/CORUM) [PMID 12777385, 14681386, 14681455, 15883184, 25901680, 30075139]; RPS12 (IntAct/CORUM) [PMID 12777385, 14681386, 14681455, 15883184, 25901680, 30075139]; RPS13 (IntAct/CORUM) [PMID 12777385, 14681386, 14681455, 15883184, 25901680, 30075139]; RPS14 (IntAct/CORUM) [PMID 12777385, 14681386, 14681455, 15883184, 25901680, 30075139]; RPS15 (IntAct/CORUM) [PMID 12777385, 14681386, 14681455, 15883184, 25901680, 30075139]; RPS15A (IntAct/CORUM) [PMID 12777385, 14681386, 14681455, 15883184, 25901680, 30075139]; RPS16 (IntAct/CORUM) [PMID 12777385, 14681386, 14681455, 15883184, 25901680, 30075139]; RPS17 (IntAct/CORUM) [PMID 12777385, 14681386, 14681455, 15883184, 25901680, 30075139]; RPS18 (IntAct/CORUM) [PMID 12777385, 14681386, 14681455, 15883184, 25901680, 30075139]; RPS19 (IntAct/CORUM) [PMID 14681386, 14681455, 15883184, 25901680, 30075139]; RPS2 (IntAct/CORUM) [PMID 12777385, 14681386, 14681455, 15883184, 25901680, 30075139]; RPS20 (IntAct/CORUM) [PMID 14681386, 14681455, 15883184, 25901680, 30075139]; RPS21 (IntAct/CORUM) [PMID 14681386, 14681455, 15883184, 25901680, 30075139]; RPS23 (IntAct/CORUM) [PMID 12777385, 14681386, 14681455, 15883184, 25901680, 30075139]; RPS24 (IntAct/CORUM) [PMID 12777385, 14681386, 14681455, 15883184, 25901680, 30075139]; RPS25 (IntAct/CORUM) [PMID 14681386, 14681455, 15883184, 25901680, 30075139]; RPS26 (IntAct/CORUM) [PMID 14681386, 14681455, 15883184, 25901680, 30075139].
RPS6 is in a complex with RPS27 (CORUM) [PMID 14681386]; RPS27A (IntAct/CORUM) [PMID 14681386, 14681455, 15883184, 25901680, 30075139]; RPS28 (IntAct/CORUM) [PMID 14681386, 14681455, 15883184, 25901680, 30075139]; RPS29 (IntAct/CORUM) [PMID 12777385, 14681386, 14681455, 15883184, 25901680, 30075139]; RPS3 (IntAct/CORUM) [PMID 14681386, 14681455, 15883184, 25901680, 30075139]; RPS3A (IntAct/CORUM) [PMID 12777385, 14681386, 14681455, 15883184, 25901680, 30075139]; RPS4X (CORUM) [PMID 14681386, 15883184]; RPS4Y1 (CORUM) [PMID 14681386]; RPS5 (IntAct/CORUM) [PMID 14681386, 14681455, 15883184, 25901680, 30075139]; RPS7 (IntAct/CORUM) [PMID 12777385, 14681386, 14681455, 15883184, 25901680, 30075139]; RPS8 (IntAct/CORUM) [PMID 12777385, 14681386, 14681455, 15883184, 25901680, 30075139]; RPS9 (IntAct/CORUM) [PMID 12777385, 14681386, 14681455, 15883184, 25901680, 30075139]; RPSA (IntAct/CORUM) [PMID 14681386, 14681455, 15883184, 25901680, 30075139]; RSL1D1 (CORUM) [PMID 12777385]; SCYL2 (CORUM) [PMID 12777385]; SLC25A5 (CORUM) [PMID 12777385]; SNU13 (CORUM) [PMID 12777385]; SRP14 (CORUM) [PMID 12777385]; SRPK1 (CORUM) [PMID 12777385]; STAU1 (CORUM) [PMID 19029303]; SYNCRIP (CORUM) [PMID 19029303]; TCOF1 (CORUM) [PMID 12777385]; TOP1 (CORUM) [PMID 12777385]; TUBA1A (CORUM) [PMID 12777385]; TUBB1 (CORUM) [PMID 12777385].
RPS6 is in a complex with TUFM (CORUM) [PMID 12777385]; U2AF1 (CORUM) [PMID 12777385]; U2AF2 (CORUM) [PMID 12777385]; UBA52 (CORUM) [PMID 14681386]; YBX1 (CORUM) [PMID 12777385, 19029303].